# Proliferating macrophage, Uterus

Organism: Mus musculus
Source: CellMarker 2.0
Tissue: Uterus
Condition: normal

Marker genes (2):
- Mki67 (antigen identified by monoclonal antibody Ki 67): experiment (PMID 35123575)
- Adgre1 (adhesion G protein-coupled receptor E1): experiment (PMID 35123575)

Cell Ontology: CL:0000235
Papers: Single-cell analysis of mouse uterus at the invasion phase of embryo implantation. Cell & bioscience 2022 (PMID 35123575)
